# Dandy-Walker Syndrome

Organism: Homo sapiens
Source: Harmonizome dataset DisGeNET Gene-Disease Associations
Set type: disease
Association: gene-disease associations curated from genetic association studies
Measurement: genetic association by data aggregation from genome-wide association and other genetic association studies

OMIM mapping confirmed by DO. [SN]. (Human Disease Ontology, DOID_2785)

Genes (136):
B9D2, GPC4, WDPCP, MAB21L1, B3GNT1, SOX11, COL4A1, RPGRIP1, SMARCE1, FOXC1, NUP88, CHD7, ASXL1, BUB1B, CRPPA, ATP6V0A2, ATP6V1A, NPHP3, FGFR1, MIF, POMT1, CEP57, KIAA0586, EXOC3L2, WASHC5,
EVC2, LBP, WFS1, LAMC1, KMT2D, EBP, RXYLT1, IL18, RAPSN, PHF14, ZIC4, BLTP1, SMARCC2, WDR35, SOX4, B3GALNT2, CC2D2A, CHN1, NID1, SLC35A2, DOK7, CCDC22, ZIC1, PIGN, C2CD3,
DPH1, B9D1, TMEM216, GPC3, BUB3, MUSK, CEP290, B4GALT1, NPHP1, MKS1, COXFA4, HYLS1, KRAS, TMEM47, ZNF124, FGF17, ATP6V1E1, MYOD1, ZIC2, LAMC2, CSPP1, POMT2, PMM2, FKRP, PHGDH,
ZNF423, LARGE1, DPF2, TMEM231, CSF2, DYNC2I2, EVC, DYNC2I1, GLI3, RNF113A, PLG, GJB2, NRAS, FLNA, PIEZO2, SMARCA4, SEMA3E, SMG9, ARID1A, PPP1CB, NXPH1, POMGNT1, MMRN1, KLHL7, TMEM107,
ZIC5, DAG1, KIF7, AP1S2, TCTN2, HRAS, SMARCB1, MAGED2, FLVCR2, FKTN, PSAT1, POMGNT2, FTO, MARK4, SUFU, TMEM67, ARID1B, ITPR1, TMEM237, DHCR7, TRIP13, WDR81, POLR3A, TBC1D24, OFD1,
RPGRIP1L, SIL1, CEP55, ARID2, COG8, POMK, USP9X, DYNC2H1, IFT80, BUB1, CEP120

Link: https://www.disgenet.org/browser/0/1/0/C0010964
